Organism: Homo sapiens
Source: ChEA3 tissue library, brain
Content: genes co-expressed with the factor in samples of this tissue

Co-expressed genes (300):
RDH16, CTCFL, TCF23, RP1-76C18.1, AKR1B15, F2RL3, EFCAB3, GALR1, TNFRSF9, HCAR1, OLA1P3, NIBAN3, TECRL, IYD, SACK1F, IKZF3, ANKLE1, MYOM3, CABP4, GGT6, PDE6A, SPATA6L, HTRA4, TMEM236, TPH2,
RP11-568K15.1, ARHGAP15, RP11-153M7.3, ZNF774, PKD1L2, SLC22A25, GTF2IP7, RP11-307A17.2, ZC3H11D, POTEC, ZNF286A, G6PC1, SLFN12L, LPAL2, AL365202.1, KCNK6, DUOX2, NXNL2, KIR3DX1, PARP15, LINC02898, RP11-484L7.2, KLRD1, CELA3B, TMEM154,
APELA, UGT1A1, TRA2A, PRRG4, LGSN, ALPK1, UGT2A1, RP11-455G16.1, CIROZ, NCMAP, CCDC122, RP11-169L17.3, MMS22L, C1orf56, ADH4, LRRC74B, FER1L5, RNF125, FCAR, USHBP1, CATSPERB, PINLYP, CCL28, HTN1, NANOG,
SHISAL2A, GCSAML, CNOT9, KCNA7, TOGARAM2, DPYSL2, CFAP69, SIGLEC10, SEC14L6, CYP2B7P, ASB4, PTGIR, RP11-286N22.8, FBXO48, LDHAL6CP, REXO1L1P, LYL1, SLC25A45, GSDMA, TRIM72, SLC14A2, CRACR2A, FOXL2NB, AP5S1, ACSM2B,
GADL1, RP5-1000K24.2, CASP14, SLC30A2, ARL17B, CASP10, DYNAP, ATP8B3, DELEC1, HPSE, PTPN7, C5AR2, TCAF2, ANKRD10, MR1, IL12RB1, MDS2, CTD-2554C21.2, HSD17B2, AC008072.1, RP11-460G11.2, AP006285.1, AP006285.2, CYP4F8, RP11-402K9.1,
EYS, CNKSR3, NECTIN4, PRDM14, SH2D3A, KCNJ5, ADGRE2, ITK, TMPRSS4, CFAP107, AC131263.1, DSG3, TRAPPC3L, ZC3H12D, TMPRSS11B, BSND, LY9, SPN, PABPC1P11, IARS2P1, TOR1AIP2, MEIOC, HELB, MTPAP, SYNE3,
CA5A, IZUMO2, ACSM2A, THRAP3, NUGGC, SLC5A1, MOCOS, GTSF1, TTC34, ZNF969P, CYP1A2, HTN3, ZNF665, TLCD2, ARID2, ZNF716, PAN3, NUDT19, GIPR, RP4-635E18.9, CSNK1A1, FMO5, MCOLN2, INSL6, LCLAT1,
MYCBPAP, C4BPB, AP002962.1, CYSLTR1, MRLN, PIGR, MDM4, RGPD5, ACKR2, GSTO2, FANCD2, PTBP2, TRIM73, KCNE1, AMD1P4, RP11-490K7.4, CLEC17A, CPN2, LSM12, ANKRD20A19P, PLIN5, CSPG4P12, TSPAN10, CLEC4C, ADGRF1,
NPFFR1, NDE1P2, RP11-515E23.1, WFDC1, CRX, FYB2, CTC-281F24.3, MARCKSL1P2, HYAL4, CA5B, XKR5, XRRA1, EYA3, LECT2, C6orf132, AL354828.1, COLEC11, C1orf167, PSMB5, DNAJB7, ACSM3, ZBTB8B, IGDCC4, SRSF6, TMEM33,
SAG, RP11-749H20.3, CTD-2206N4.4, RP11-74M13.4, OPRM1, SLC34A2, NCKAP1L, MYLK3, CFAP74, TNFAIP8, HTR3B, MX2, RP11-229P13.2, NOS1, TIGD1, ABCA9, SLC37A2, SLC7A9, THUMPD1, PGBD4, RP11-15G8.1, TMC2, IQCF3, KCNE4, SNX29P2,
RP11-157L3.11, ANKS4B, TMEM209, ACTG1P9, DCLRE1C, RASEF, ABCA17P, TAF8, AC016712.1, PPP5D1P, KIAA2012, GCNT3, PDE4C, GLIPR1L2, PLA2G2D, OTUD6A, RP11-44F14.1, ST8SIA6, PCDHGA8, CLLU1, ANAPC15, ZNF835, LIX1, DOCK8, MYO1F,
TNIP3, CYP4F11, KCNG4, ACOT11, CATIP, CLEC4E, POLR2J3, MLLT3, C2orf81, C4orf36, METTL21EP, REDIC1, ZNF101, SLC47A1, ATP10B, VNN3P, AC144530.1, RP11-10O17.1, PRKY, SH2D6, CLEC3A, TMEM116, ZNF554, TOB1, TLK1

Transcription factor: GFI1B (growth factor independent 1B transcriptional repressor)
